Gene list: H2BK5ac_H1 (part 2 of 2)
Species: Homo sapiens
Database: Harmonizome dataset Roadmap Epigenomics Histone Modification Site Profiles
Set type: histone modification site profile
Association: gene-histone modification site profile associations by modification of histone near gene in cell or tissue
Measurement: histone DNA-binding by ChIP-seq

Genes, continued:
COG5, PDCD11, ERCC6L2, PLPP7, METAP2, MED13, SLC38A6, ZNF33B, DLX3, PYGO2, RTF1, ST3GAL1, PCF11, FAM168A, SNORD28, PRDM14, FAM50B, ADD2, CUL2, GOLGA1, ACAD11, NDUFV3, MAN2A1, ATRX, BDP1,
FBXL12, TMED10, TMEM260, MANSC1, BLOC1S2, TSG101, LOXHD1, STRN3, DCLRE1B, FARS2, EIF1AX, SEC24A, THAP1, PKN2, SCN4A, ZFP14, NDUFS1, IRF6, SLBP, SPTSSA, EDC4, ZNF69, DCUN1D5, LY9, SBK3,
APMAP, DLX1, MIR4453, CAB39L, GRAMD1A, USP15, RAB4B-EGLN2, RFWD3, DRAM1, RENBP, CCDC191, SZT2, CEP97, CCNA2, PGBD4, MCMBP, RUVBL2, ARMH4, TOP3A, NUDT9, RPL26L1, RNF169, LOC100505666, MIR3663, SLC35A2,
MEX3D, SPATA32, CFAP61, NAA35, UBXN2A, CCS, ZNF138, SNRNP25, SUZ12, DDX55, NKAPD1, ANKRD13C-DT, STK17B, USP51, ZNF709, DSE, CREBL2, EMC2, TTC14, DNAJC27, SWT1, TASP1, DNAH7, RIBC1, SREK1IP1,
TTC41P, MKRN2, H2AJ, ZFC3H1, CYB5R5, B4GALT7, ZNF398, DDX39A, STRADA, CDCA7L, FOXN3, MIR4755, ORC1, UBE2L6, MITD1, KLKB1, FBXL13, CECR2, VRK3, THAP7-AS1, TYSND1, NUCLEOLIN, ZCCHC8, RUNDC3A, SNORD12,
TGFB1, BCCIP, TBC1D19, GSTCD, BTN2A3P, NTN5, C1orf210, SMARCA1, TK2, ARFGEF3, HELQ, PDZRN3, SLC30A7, LACTB2, MAGOHB, COX4I1, USH1C, TXNIP, TAF8, SLC5A9, LOC100130691, ZNF142, FAM47E, NT5M, RPL36AL,
SEC11A, VWA1, METTL16, YLPM1, ZYX, AURKAIP1, SKIC8, LOC645513, AVPI1, ELL2, SERGEF, SLC2A6, CCT8, H2AC25, PMS2P3, CSRNP2, LOXL2, AHSP, MIER1, MED17, CHD8, CCNT1, MIR4522, GPD2, ACBD5,
LOC100126784, SCARNA22, CCDC82, LOC100288846, PIH1D2, GRAMD1B, CEP78, METTL9, AGO3, STX18, SCGB1D2, LRRC8D, YEATS2, FNDC3A, SMAD4, ZNF43, ZNF408, APIP, TMEM59, POGLUT3, SMG6, INTU, MYZAP, ACCS, MIR4697,
CDK5RAP2, KCTD3, RPUSD3, TEN1-CDK3, NDUFA12, SMARCAD1, RBM7, LIN7C, ATE1, RPF2, BCL2L13, ASB16-AS1, KIF1B, SLC17A5, PAIP2, ANAPC16, RNF6, GALK2, TLCD3A, MTMR12, KDM5D, DCP1B, FBH1, NHLH1, POLE2,
NUDT5, TMUB2, CNOT8, TMBIM6, MMS19, NRF1, GET3, KLHL24, MLLT3, B9D2, PSMD5, ASPRV1, NCBP2, DYNC1I2, NID1, BTRC, SLC7A3, SETDB1, LAMTOR4, CEP170, PHOSPHO2, GINS3, WDR26, COQ4, RNF141,
RBL1, NPM1, GTF3C5, SNAPC3, JUN, SAMD12-AS1, ERAP1, SNHG8, METTL6, BUD31, VBP1, SPRY2, PGRMC2, KLHL18, GTF2E1, TRIL, RGS5, MSRB1, UGCG, DEDD, CCDC167, ATAD1, PRUNE2, PSMC5, CCNT2,
ANKRD49, FBN2, TMCO6, TIGD7, PALS1, TRIM5, TMEM171, MROH6, MAD2L1BP, PFDN2, RAE1, TRMT13, DBR1, MAP2K7, LENG1, C1R, ZSCAN22, EXOSC7, SHOC2, DSG2, FHAD1, TNKS, AP1G1, MAP2K2, EFCAB6,
ITFG1, NUP93, RASL11B, PEX1, PCCB, COG8, DPPA2, PTRHD1, INO80B, CDKL3, SPECC1L, THUMPD3, KRAS, UTP23, RAPH1, MTMR2, PARL, C21orf91, CD2AP, HEXB, SPIN1, TMEM69, GPN1, H2AC6, ADAT2,
KIF20B, USP38, DENND2C, ZNF165, AP4E1, ZNRF3, MRPL50, GABPB1-IT1, SFSWAP, RND1, ALS2, LMBRD2, TMEM127, ZNF487, PEX39, CREB3L4, VPS35, RAB28, ERLEC1, ADARB2-AS1, OSER1, SUPT7L, HSPH1, VPS45, BOLA1,
TRPM7, POLE4, TXNL1, SEC24D, KANSL2, MIR933, VPS37C, TMLHE, TFB1M, ZNF420, CCDC180, SF3B2, TMEM50A, TEK, GALM, ZNF772, DUSP3, MED31, IPPK, DOCK4, CHRNA5, SUPT6H, LOC100129534, ZNF621, KCTD9,
IFNLR1, CCDC163, RAB2B, STK38, ODF2L, RBM5, KHDC4, PPP2R1B, ARPC2, AAGAB, LARS1, PSMD11, MAVS, HERC1, IRAG1-AS1, ABTB2, EIF4H, TRAPPC9, ESRRA, ACAT2, PEX11G, HDAC6, C6orf141, SNORA68, DERL2,
CENPK, CTSL, LOC100131655, CAHM, RBM14-RBM4, STRN, USHBP1, TNFSF12-TNFSF13, HEATR5A, PPM1G, VWDE, CCNDBP1, NAA38, COG3, UGT3A2, CATSPERE, GCOM1, USO1, SMURF1, PRPF3, NKAIN3, KIF13A, PREPL, AIFM1, CD300C,
CCT7, CCSER2, HMGN1, NT5C3A, VPS39, PTDSS1, THNSL1, RAB33A, GPR107, CENPW, COPS7A, ARHGAP12, MYO1E, RTN3, APP, HYI, PIGN, MED6, STAM2, APOE, PPP4R1, LZTFL1, OPRL1, LRRN4, KIN,
ZNF568, PELP1, TIMM9, RPL30, ATG2A, MRPS28, UHMK1, RBM18, NDE1, TOGARAM1, CAMK2G, SMIM7, UBTD2, CCN2, HADHA, FANCF, FAM161B, MYL6, DUSP28, NDUFB2, ERLIN1, COQ9, KSR2, ATP8A1, CARD8-AS1,
ALDH9A1, CENPH, EXO1, COX15, PIGP, RPL35A, UQCRC1, CDK8, CADM2, CEP135, KLHL23, TROAP, PDLIM1, ZBTB1, SULT1A2, MTCH2, S100A1, LRRC40, CHCHD7, KLF7, KRTCAP3, SBDSP1, TIMM17B, SKIC3, TGFBR2,
MPHOSPH8, ASAH2B, ZNF695, SNORD44, GOLGA5, TIMM8A, POP4, RB1, MIR4658, GAB1, LETMD1, SNHG20, MAPK8IP3, PVR, GART, EIF3L, MAP4, PPP2R3A, TEF, CACNA1S, ABCF2, RIDA, RAB23, MAEA, ETFRF1,
NFS1, DNAJC28, FAU, BABAM1, SKA1, ZNF703, TRMT44, INTS13, UBQLN2, PDZD7, SH2B1, DNAJC30, LOC100505715, GNL3L, GCSH, PSRC1, WDR91, USP32, CITED1, AREL1, RNASEL, RSRC2, YIPF3, ZNF566, KRT19P2,
CHN1, ABITRAM, RNF7, TGS1, AOPEP, FBXW5, TTK, CCDC77, SMIM26, CRIPT, PAFAH2, TRAF3IP2-AS1, GMFB, SLC35A3, EIF4G1, CSNK1G1, COPS2, UQCC3, PRDM10, G2E3, LRIF1, ZCCHC17, PECR, ZNF438, SUMF1,
ZNF763, DMC1, SDHAF2, AXDND1, GPR21, POLR2L, MYSM1, BLMH, CHUK, NECAB1, THAP9, ANKRD50, ZNF20, TTC27, VCL, BCKDK, HEMK2, ARTN, RAP1GAP, METAP1, RABEP2, NQO1, ROBO4, IK, EGFEM1P,
CHCHD1, DEK, TBL1X, PDE5A, RIOK1, MRPS33, FRAS1, KCTD15, DNTTIP2, KIF15, GRIPAP1, CREG2, RAD50, TFRC, EXOC4, RRP15, MZT1, NARS2, NDUFAF5, SPRED1, ZNF761, TAF15, CAMTA2, ZNF322, GOPC,
MPP4, CNST, SRP14, ATIC, SUPT3H, CA14, PRKRA, PTEN, HMCES, ATG13, SMYD3, STARD4, LRCH3, RECK, GRB14, FMR1, GMPR2, SON, ADAP2, FCGRT, EAF1, CHIC2, MERTK, SLC2A4, ZFP62,
JAG1, UPF3A, HACD3, OTUD4, EXOC3L4, EDF1, N4BP2L2, ZNF689, RPA1, DTD2, IWS1, NEDD8, SMIM5, DNAJC10, ABHD2, TAF1A, BROX, PLOD1, SEH1L, PIGS, WDFY2, ARIH2OS, SLC30A3, SYNE4, GPATCH8,
CUTA, NLK, LOC113230, SUDS3, HIPK1, PRDX3, ABRAXAS1, METTL23, WDR43, MRPS6, EMC8, CENPS-CORT, SETX, EMBP1, MAGOH, ZNF317, SEC24B, LACC1, SLC35F2, LRP12, TUT7, RAD51, SNORA61, NPHP3-AS1, LINS1,
TEX264, H2BC26, SCYL2, CIDECP1, SOX2, MROH8, EID3, LOC100130880, GBF1, DOP1A, KPNA6, RALYL, TUBB6, DMXL2, COX19, MKKS, MCCC2, ORC2, MB21D2, LIN52, RPS12, ENAH, PITHD1, TNPO1, GRWD1,
DCUN1D3, PGAP2, ZNF846, RNF25, RAD52, PHF21B, NAA50, LAYN, SERPING1, ANKRD13A, RPS13, KDM5A, ATAD2B, HECTD2, SH3BP5L, SLC36A4, TSLIG3A, MIR153-1, CARINH, LMBRD1, ARFRP1, CLPP, THAP7, RBBP8NL, ZHX3,
RCSD1, EPC2, PSMA5, IBTK, PRR14, GPRC5C, SLC33A1, EXOC6B, JAGN1, TMEM79, IRS2, OSGIN2, IFIT3, NUP42, ZNF100, RACGAP1, NCOA6, ALKBH1, HLTF, PHB1, ENTR1, MRPL55, METTL1, LCA5, ZNF559-ZNF177,
CCNG1, CHSY3, SLC35B3, SUCLG2, HACD2, COX18, CAD, CDCA7, LOC283332, ZNF410, ZNF778, MED21, POLR3F, TFIP11, NOL4, TSLIG2, KITLG, GPC4, PTPN11, HERC4, PTBP2, SERINC4, TBCEL, SLC25A23, RNF32,
XRCC1, ZNF878, NDRG1, RABL3, COPS3, UBXN11, BOD1L1, ERG28, YWHAG, PRXL2A, ZNF750, ACOX1, SLC25A33, ENOPH1, ZNF701, PDAP1, PPP2R5D, RNF121, TBC1D10C, CFDP1, DNAJA3, SLC35G2, PWWP2A, MEF2B, IMMP1L,
ZNF84, YJU2, SKP2, CDK2AP2, POGLUT1, ZRANB2, ZER1, NFX1, CYBC1, RSPRY1, ZNF674, AKAP17A, LYRM4, ATMIN, RABGAP1L, CWF19L1, GSTM4, H2BC11, RNASEK-C17orf49, ERCC4, MIMS2, PDCD2L, ANKRD16, APOA2, SLC1A1,
C7orf25, THAP11, CDKL2, SNORD52, CDC42SE2, MIR3618, AEBP2, PPP1CB, NUP188, NRSN2, U2SURP, RPL39L, C22orf39, CPSF6, ZNF586, MIOS, NDC80, TMEM167A, PRMT2, TRPS1, GATAD1, TTI2, PEX26, SENP5, BRD8,
CTDSPL2, C18orf32, POLR1H, RBM12B, CZIB, LYVE1, AHI1-DT, TBK1, ABHD17B, ABHD18, PPHLN1, NFATC2IP, MTF2, VANGL1, ZNF470, MAD2L1, PRLR, CTSC, C1orf174, KPNB1, IFT172, B4GALT3, PLEKHA8, TIMM29, DHX38,
PPA2, PLOD2, VTI1A, DCP1A, HAUS1, FTSJ3, TRMT11, LTV1, C19orf81, CRLF3, HNRNPH2, ALG11, IRS4, ACOT1, FCHO2, CASP9, RMND1, MIR1539, ASTE1, LMTK2, POLD1, PPFIBP2, TPM1, INTS9, ARMCX6,
MARCHF5, CDC123, AP2A2, SIRAL1, CACNA2D1, CNOT1, HSPD1, TMED5, TMT1B, FOXRED1, PDCD6IP, XIAP, MAP4K1, NIPSNAP3A, UMPS, RIC3, PIAS3, SCYL1, INTS2, OR51D1, ZBED3, CAAP1, DCAF8, PRPF38A, NOL7,
SLC25A1, LARP4, U2AF1L4, MARCKS, CCPG1, STAMBPL1, FAM111A, NUDT16L2P, ATOX1, UBN2, ITM2B, ABCD3, PLA2G4C, BCKDHA, ZNF584, CPLANE1, DNTTIP1, STRADB, RPL7, NCK1, NAA40, NSMCE2, INTS4, FAM13B, RNU12,
IRAK1BP1, CEP57, C4orf46, SNORA71D, HCFC2, TBC1D15, PLRG1, SKP1, DSC2, NADK2, CENPP, CDC5L, RABGGTA, TSSK1B, ERP44, MED19, CEP57L1, CCDC134, CENPM, ADSL, UHRF2, ZC3H15, OPLAH, TTC1, UBE3C,
PPP2R5A, SMC2, RPAP2, FBXL15, ICE2, PTPN13, ATP8B2, SUGCT, IRF9, PUM1, C17orf107, PDCD10, SLC26A6, KLLN, BTAF1, TMEM39B, YWHAQ, DDX5, NEK9, WARS2, MAGT1, MRPL1, COPS8, POLR2K, ZNF217,
FRMD6-AS1, USP40, FAM117B, TTLL5, MYH7B, OMA1, USP53, BRICD5, SNORA9, RPL22, CLU, SARAF, RPS24, MIB2, OGT, RCL1, WSB1, SLC35A5, BCL2L11, FBXO7, GPR161, HNRNPKP3, MAFF, LDAH, HMGB1,
MIR636, WNK3, DNAAF10, SMC3, FAM171B, EMC6, UBE2T, ACAD8, CNPY4, TMEM39A, RTTN, DPM3, PARPBP, DAZAP2, ITGB3BP, RNF125, DUS2, CAMLG, DCAF15, HS3ST4, GOSR1, EMSY, FMC1, VPS4B, SFXN3,
GOLGA3, RECQL, FIS1, FBL, MIR3917, PPP2R3B, SMC4, CD99P1, ZNF740, SLC15A4, ASAP3, ZNF830, GNA13, WDR83OS, PRM3, POLR3G, ITPRIPL1, PHYKPL, PPM1B, GDPD2, ZNF576, HSPE1, APLNR, LOC100288842, BLOC1S4,
LTA4H, RAB21, CSTF1, PPID, PNRC2, ARID4B, SCO1, BRIP1, MIGA2, ZCCHC9, BASP1, TTPAL, ZNF829, IPO7, ZNF71, SDHB, RICTOR, ATG4C, FNBP4, LOC728752, TUSC3, ZNF565, ATP5MC1, TMTC2, DUSP11,
ZNF224, ITGAV, MED29, FOXN1, KPNA4, AKAP11, SCAMP3, XRN1, MISO1, ZNF454, PAPOLA, SNHG5, GPX1, SSNA1, TMEM41B, CTDP1, SOX5, CYRIB, MARK3, INTS10, MBLAC1, ZSCAN25, MCC, POLR1F, TNRC6B,
RBIS, DHRS1, NDEL1, C5orf15, PEX12, PPP1R21, P2RY11, MIR564, SPDL1, C12orf60, MSH2, INVS, ST3GAL5, SRA1, MYL12A, ZNF446, ACOX3, DNAAF19, APBA1, PCGF1, PRR12, PPP2R2A, RELCH, DCLRE1C, ATP2A2,
TSPAN11, BLM, ARIH2, RPS6KA5, NRIP1, PSMC6, CYB5R1, ASAH1, ARFGEF2, TRIP13, SHPK, GTF2A1, KDM4C, BBS9, FIZ1, HERPUD1, PGRMC1, ARMC8, HCLS1, AHR, CLINT1, SNRPB2, ARL4A, GAK, GOSR2,
ABRACL, HAT1, ZFAND3, MICU3, SUMO2, OSBPL3, ABCE1, CEP76, CALM3, PPP1CA, SMAD2, BBLN, PSAPL1, RPL36, GNS, IFT88, ANO7, MIMS1, MRPS21, GGCT, TBC1D32, MRPL40, SEC61A1, TMX2-CTNND1, DHPS,
FRS2, CCDC124, MIR3654, MASTL, XPC, GOLIM4, VMP1, COQ8B, ZNF18, MTX2, COL25A1, RSPH4A, TIMM17A, MRPL2, METTL4, AKR1C2, GPATCH2, METTL25, ITIH5, GPS2, WDSUB1, SPMAP1, NAA15, GPR137C, RAD17,
NASP, H3-3A, HIGD2B, ATAD5, MTREX, MAPK1, SPG7, AP4M1, THAP6, FBXO9, ZNF132, CENPS, AAK1, A2ML1, MRPS14, RPUSD2, APOC1P1, SLC25A39, GBE1, ING4, SCN8A, RRBP1, MTMR4, L3MBTL2, CNOT7,
ZNF250, ATP5MJ, KBTBD6, TBC1D2B, PPP6C, CRELD1, EFTUD2, SWSAP1, SPATC1L, PTPN23, HNRNPR, ELP3, NPBWR1, ICAM5, CRYZ, DENND4A, NUDT6, NAA30, SPAG5, SFT2D1, RAB25, THRSP, UBP1, NIF3L1, TRIM33,
FRYL, EIF5B, DEGS1, SLC31A1, GHITM, TCP11L2, MFSD2B, TCTA, TAF1D, DDX23, CAP2, NPM2, SMIM24, SYVN1, UNC13B, TMPRSS12, TIGIT, SOX15, RMI1, MPC1, EIF3E, PRMT2IP, G3BP1, BLTP2, TRNT1,
FBXO16, ZC3H11A, CPS1, DEPDC1, ADAMTS6, MRPL47, LOC339529, DCBLD2, PALM3, AGBL2, YTHDF3, SNORD121B, PSMA6, CCDC90B, OFD1, TSEN2, DBF4B, MAPRE3, WDR89, ZNF252P-AS1, SUCO, PTPRU, HEBP1, HAMP, NPHS1,
ENHO, ZNF143, CARS2, PMM1, MTOR, KMT2A, INTS14, RASA1, GIPR, PET117, ARMC3, ADGRG6, ZNF738, LYPD6, USPL1, DTWD1, UBLCP1, FGF14-IT1, SPOPL, FBXO42, MMUT, LRRC25, AURKA, TMEM216, TMED2,
PLTP, TBC1D10A, TUBB2B, NLRX1, MRPL9, MSC, PPP3CC, OSBP2, MYO10, MIR4521, ZC3H6, HSPA14, RDH10, DCPS, LINC00526, NUP85, PURB, NIPBL, IQCH, ZC3HC1, C1QTNF6, TRUB2, ARPC1A, TSPAN17, SEM1,
LOC391322, HP1BP3, TOP1MT, CALU, FIBP, LOC729970, PPP2R5E, ZNF429, OTX1, SNW1, CNTLN, ANKRD33, NEO1, ZNF202, CFAP36, ZC3H12A, MBTD1, PCDH7, SCNM1, COPZ1, SYNGR4, CCDC18, GADD45B, CDC14A, COL24A1,
TATDN3, CSF3, NOB1, NME6, LYL1, OR6P1, RCHY1, RAD51AP1, ABCA1, RRS1, ENTPD3-AS1, TMEM42, PGM3, RPS3A, SRP72, ENSA, NDUFS4, NRDC, CILP, AFF1, DDOST, C16orf89, MCM3AP-AS1, AP3M1, LPCAT2,
ASCC3, PURG, MIR4715, CYB5B, GOLT1B, ZNF684, CCDC121, CHRAC1, MOB1B, SERPINA12, ZRANB3, MZT2A, BZW1, PDE6B, XDH, NR2C2, RBM48, C1orf220, CHCHD6, RNASEK, INO80, ANAPC15, COX17, NAXD, RGMB,
ANKRD12, LSM3, ATF7IP, ELOB, RABGAP1, HDHD2, PMS2P4, DESI1, SPDYC, EIF2AK4, SHKBP1, BAG4, CEBPA, MEF2A, ZDHHC5, WDR59, DDX19B, FBXO45, LYSMD3, NT5DC3, TUBGCP3, BTG2, MTDH, NRCAM, PRPF4,
OPCML, SPAG5-AS1, ATP6V1B2, ZBED8, TMEM184C, UBE2C, THRB, SLC35H1, PSMD2, ZNF790, MRPS31, TPI1P2, RAD54B, SPATA6, TOPBP1, SPAG16, RUSF1, C1orf52, MYCNOS, DMAC1, BCDIN3D, ERI3, SNHG10, MRPL38, ZFAND5,
RSL1D1, MPZL3, FPGS, USP1, C9orf43, BORA, CCDC102A, GABARAPL1, TMEM192, COX5B, OGFOD2, SOWAHC, ENPP5, NDUFA7, MANBAL, CCDC8, MRPS27, DERL1, NIPAL1, SETMAR, SRRM1, ZBTB6, TXLNA, HDHD5, ASL,
FDXR, TNIK, MIR205HG, BARD1, VCAN, DKFZP434J0226, RPS26, NXPE3, FANCG, DNM1, MRTFB, STIM2, CEP290, ESD, CFAP90, GPM6B, WDR5, VAMP3, TSEN15, COX6A1, TMED4, RITA1, C8G, NDUFB9, MAP4K5,
NOP10, SLF1, TMEM263, PFKM, OSBPL8, SLC45A2, SNORD38B, ZFAND1, PDP2, EMC3, SOD1, FKBP3, MRE11, GORASP2, TRIAP1, PTPN1, PQBP1, MIR1306, RBM26, MIP, ATOH1, APEX1, C18orf63, ATOSB, ASH1L,
IRF2, SLC25A13, CHAF1A, SLC35F5, ZNF649, NTF3, TEFM, ARIH1, ZNF622, NSD1, UBXN8, TUFM, GJB7, PUM3, RETREG2, GATA6, SDF2, ZNF281, ATAD2, EIF3K, DYNC1LI1, RBBP4, KCNQ5, PSMB7, LYN,
VSNL1, RNMT, PSMD6, RNF167, CUTC, COG7, CEP192, LUZP1, PRPF39, CDIN1, SPATA2, DCTN5, FAHD1, NRXN1, RLF, UGDH, PPAT, MICAL1, PIK3R2, ZC3H13, FBXO33, ZNF675, SELENOI, FCSK, LOC100128164,
SEC11C, REXO2, DSTYK, MYL3, BEND3, NUP155, NBEAL1, VAV3, NTAQ1, ADAMTS19, RPP38-DT, ST20-MTHFS, NDOR1, LOC286189, FAF2, CCNYL1, ABCC5, NCSTN, PSMB5, PAIP2B, SSU72, TAF11, MPI, AFTPH, MRPL19,
NEK2, LINC00339, TTC28-AS1, AUH, CCDC88A, MTRF1L, ATP5PD, TMTC4, HSD17B12, COQ10B, AFG2A, TRMT6, ZNF563, MTO1, ARL6IP6, BRAP, AIRIM, MEGF8, NPC2, SMC6, CDC23, ACSF2, CPSF7, MIR3655, GRPEL2,
CSMD1, PDP1, LY75-CD302, NBAS, AARSD1, CFAP92, DNAJC13, WDR35, STAM, NOL8, MIR4727, SDHD, KDM5C, BAZ1B, UBAP2, EHD4, GEMIN8P4, ARSK, LSR, PDIA6, STT3B, CDO1, MAPK6, SP7, TREML2,
METTL14, UBR1, PPM1D, DCAF6, DNAJC11, TBCCD1, SPOP, QTMAN, TTC7A, PPT1, MIR593, MRPL49, EDC3, MPLKIP, ZNF780A, LRRC55, CWC25, VAMP1, MCTS2, ACYP1, ZFYVE16, TSFM, MIR3175, SEC62, ADPRM,
CDON, ZNF629, MRPS16, PSMD3, MIR4523, CNOT4, KDM8, PAM, RFC1, SOST, CTDNEP1, CAND1, TM9SF2, PSMB1, AZI2, ATP6V1F, ZNF680, TASOR, CHRNB3, ZFPL1, OPTC, CBLB, RNF4, PRSS48, BCAM,
MIR612, NCOA7, CCNB1IP1, FSD1, ESRP1, DCK, FN1, CLC, TFF3, DIMT1, HAUS2, GPAM, HSPA13, TEAD2, FAM76B, STT3A, RHOA, ECSIT, N4BP1, FAABTP, KDM2B, FNTA, TRMT5, CLDN3, USP13,
ZNF749, IMP4, PPM1L, OSGEP, CSNK2A1, NOSIP, SNORD75, ACTL6B, MAPK1IP1L, NCAPD2, SGO1, ZNF189, NDUFB4, SSC4D, LOC284080, SASS6, CCDC122, ACVR2A, APOA1, JDP2, MRPL48, ST7-AS1, MIR425, CD209, JKAMP,
ATP6V1D, PSME3, MIR3178, E2F7, ZNF574, PRPF40B, DNAJB11, ZNF268, FIGN, KIZ, PCDH12, TSC22D2, MRPS35, PSMA3, MED7, MIS12, SIGIRR, KTN1-AS1, OLIG2, EMID1, SLIRP, CBLN3, DYNLT5, FXR1, OBI1,
KIAA1958, ZNF430, FASTKD4, ERBIN, RSF1, MYH2, NCKIPSD, HINT1, CCDC107, NAMPT, UCHL5, SBF2, LATS1, RRP36, RRAGA, USP4, TC2N, DPP8, ZNF665, DNAAF3, CCDC28A, C17orf100, CNNM2, ASB7, ZFAND6,
MNMIP1, KRABD4, KGD4, VRK2, CBLL1, REEP4, MRM3, S1PR5, GFUS, PEX7, PSTK, RPRD2, TPR, RSBN1, IL32, AAAS, XPO7, RPL9, PAF1, IL4I1, AK3, ALKBH5, METTL2B, SMURF2, MST1,
BAZ2B, MLH1, TDRKH, DBT, PDE3A, TMEM186, FOXD3, CEP350, EMC7, ERAL1, COPS4, CDS1, PARS2, KNTC1, ZNRD2, RAMAC, STRIP1, TP53BP2, BKGD, TRAPPC2B, SLC8A1, ALDH2, PSMD13, PRKACB, SMG5,
CTR9, MAP3K11, DMAC2L, CLASP2, MTERF1, TCF15, UFD1, TYW3, ZNF700, LRRCC1, KCNJ3, C1QBP, TFAM, EXOSC10, AASDHPPT, ZNF254, SUSD6, EXOSC9, PATL1, PPP1CC, DPY19L4, KIAA0586, EWSR1, SEC22A, ELP4,
DNHD1, PPP4R3B, IKZF2, OGG1, THBS1, GJC2, MTHFS, DEFB1, VPS13B, COMMD2, JTB, ZNF714, ASF1A, NDUFA13, TGM2, CXCL5, TMEM258, GPR37, USP24, ZBTB2, CCN1, PDE7A, KIAA1143, FBXL5, ASPSCR1,
INTS12, SLC10A1, CLDN15, YBX1, LRP6, CNNM4, MRPL45, LOC100131564, WIPF2, NUDCD3, MAK16, FAM135A, ELMOD2, PLGRKT, RCN2, NUP54, EDRF1, SRCAP, HASPIN, RAB4B, NDUFB7, NHLRC3, RSPH3, GTPBP2, WEE1,
STIL, KLHL27, OSGEPL1, OXR1, TRIM41, CCDC83, CNKSR3, RAB10, ZNF669, NBEAL2, MRPS15, LINC00426, HNRNPUL2, SLC12A2, ZBTB45, ICAM3, CEP41, CCDC43, TBPL1, SORD, PPP2CA, USE1, FGF4, PIGO, LRIG2,
WDR75, NUDT16, E2F5, SNX13, CAVIN1, MINDY2, SGTB, KCNMB4, ZNF544, COX11, CBLIF, GPR35, SH2D3C, NDUFA2, POU2F1, LTF, CMPK1, TIPRL, WSB2, DAGLB, UBTD1, CYB561D2, PAXBP1, MIR570, LAMB2,
MRPL42, RAB3A, SIRAL2, EFNB3, ZC2HC1C, STOML2, KLHL9, TMTC3, KIF16B, IDH3B, TSPAN4, SOCS5, NSUN3, HDX, ZUP1, DUS4L, RBM22, MIR4277, PRH1-PRR4, ANKRD42, PMPCA, ATP1B1, KRR1, SLC5A3, PLK5,
PSMD14, ZNF543, SECISBP2L, CMTR1, LXN, COQ3, SERPINB8, IKBIP, TMEM60, BCL2L2, PIGG, LAMC1, TNFSF12, TUBA1A, NDUFB11, DCP2, MTX3, ADRM1, DROSHA, ABCB7, BBIP1, GCC2, G3BP2, PRRX1, ZNF484,
RPUSD4, HAUS4, COCH, MFAP1, NUMA1, RALGAPA2, CDC42, WBP11, TMEM88, SLC22A13, LAMC2, H2BC21, COX8A, CLNS1A, ETF1, VGLL3, WIPI2, CYBRD1, OLA1, GOLGA4, NAIF1, BANF1, MAT2A, PDE6D, SEMA4A,
LSM14A, TUBG1, BRK1, EIF4G2, CWC22, CLN5, CC2D2B, L3HYPDH, RIOK2, GOT1, GATB, MIR4720, MIR3124, PIM2, JMJD7-PLA2G4B, RNF138P1, SEC61B, CEP162, DONSON, MRPL44, STRIP2, PRAC2, FKBPL, PPP1R8, MATN3,
TMF1, KIF20A, SNORD88C, THAP5, SPTY2D1, NAT10, C1orf122, PXT1, WNK1, HTR1D, ARHGEF4, PLPP1, MIR302D, SUGT1P3, PRCD, DRAM2, PTBP3, RNF20, EI24, MTMR10, PMS1, BRWD1, SEC22B, TUBGCP5, KATNB1,
PROZ, NDUFA6, MON1A, TGOLN2, MCPH1, MTA2, HARS1, CIMAP3, SLC25A21, REL, CHCHD5, ZNF597, PSMA4, FAM169A, PAIP1, GALR2, KLHL12, MRM2, PALB2, CHCHD3, SLC25A36, FNIP1, LTN1, ALG2, FKBP15,
ARL16, TMEM272, SP2, LOC644838, ZNF653, APOM, ATP5MC2, HARS2, GALNT8, XPO6, AFDN, QRICH1, SLC50A1, EIF3M, CIAPIN1, ORC5, JPX, XRN2, ARHGAP5, KRIT1, TRMT10A, MYO1F, HNRNPUL2-BSCL2, DCAF16, VAPA,
DIS3L2, LINC01816, SENP1, BSDC1, ZNF710, SGCE, RUFY2, CFAP210, RNF115, TMX2
